Organism: Homo sapiens
Source: Harmonizome dataset ENCODE Transcription Factor Binding Site Profiles (part 2 of 3)
Set type: transcription factor binding site profile
Association: gene-transcription factor binding site profile associations by binding of transcription factor near transcription start site of gene in cell line
Measurement: transcription factor DNA-binding by ChIP-seq

Genes, continued:
KCTD5 CPLANE1 HCFC1R1 ERRFI1 L3MBTL4 POLB NIPBL NR1D1 STC2 MIR4258 PRP4K KIF1C DLAT OPHN1 PRKAB2 RHBDD1 NAT10 PIGW B3GNT4 SLC9A3-OT1 COL6A4P1 RFC1 LEAP2 SLC9B1 SNORD24
CITED4 LAMTOR2 RPL27A AIFM1 CYP2J2 MFHAS1 DUS3L EMD LTC4S POU2F1 SH2B1 PHLPP1 ZFPL1 SPAG16 SPEN MYD88 PURB COLGALT1 TMEM80 KLHL18 H2AX PEX5 EPS15 AUH CHEK1
ICAM1 DRC9 TSPAN7 MIR4729 RRP9 ERGIC2 CDK18 DISP2 FLJ21408 SUPT4H1 CCNF ZNF77 TGIF2-RAB5IF SCO1 ZNF195 ZNF782 SNAPC5 SRD5A3 POLM LATS1 ARFGAP3 SRSF7 ATG12 PRKRA EIF4EBP2
POLR2L CLCN7 DAP ANKLE2 FBXL22 PAFAH1B1 CAMKV NANP SERPINA3 PARD3B RAB12 PRTG PXMP2 RPL7 ENTPD2 CHST15 VWA1 KHDRBS3 KLHL28 SPRY4 HNRNPA1 DOP1B ENO2 HDDC2 PROCA1
MIR3188 AP1AR SEC24D LOC100507557 CCDC87 ANKMY2 PPFIBP1 TMX2-CTNND1 CFDP1 CCDC107 LRRC28 ZZEF1 PTMA LOC728752 CEP290 ZNF670 DCLRE1B WDR31 KCMF1 IST1 RB1 PISD GINM1 CABLES2 NCOA3
VMA21 DCP1A PSAP BMP8A LOC100507564 RBM19 C2orf68 DVL3 DCBLD2 CTU2 RAB2A GOLT1A NOSIP RPL12 ACP1 SLC38A3 PDP2 ARL6 TMEM164 SMIM26 ARHGDIA AXIN2 PPIL2 GARS1 SNHG8
CSTF1 RBBP8 CCDC18 UNC93B1 ZNF2 CCZ1 ATP6V0A1 ZNF518A KCTD15 CTIF RNU4ATAC RPS16 SOAT1 SLC30A5 NDFIP1 HADHA OSMR COX8A NIPAL2 CDK11B RAB5A ZSCAN12 MAP3K15 CCDC82 CRK
GAA TTLL13 SNORD28 ZNF280C RNU12 SIAH1 HNRNPR INTS6 RPLP1 RPL36AL ZNF627 TATDN3 ZNF668 SPCS3 MCMDC2 CPT1A OCLN RBBP6 GTPBP10 CNP CEP55 NPM2 EIF5A2 PFN2 AVPI1
NACA RRP1 EEF1AKMT1 RHPN1-AS1 CNDP2 ILKAP CCNB1 AP4E1 SRP54 LENG8 FOXK2 TST NCSTN PLK2 SERTAD3 TRIM62 TMF1 OSGEP KBTBD4 EIF3G HOGA1 RMP64 RIDA UBE2E3 ZNF24
SCCPDH XPO1 PCNP ZC3HC1 BRCA2 PA2G4 TFDP2 FAS ITGAV CCDC24 KRTAP10-12 TIPARP MRPL19 EIF2AK4 SLC7A2 PIM3 BATF3 RPL31 SNAP29 NHLRC3 ZBTB21 LRATD2 TCP10L DENND1B MIX23
XRCC3 SMARCA1 YWHAE C1orf122 RABL2B RSL24D1 PRCP ATP6V1D LINC00485 LSM5 RANBP1 DDX19A DDX19B GPATCH2 PDE8A KANK1 CTDSP1 PPHLN1 LINC00324 ACO2 LNX2 UBB PRTN3 MARCKS BCDIN3D
RPS6 SCLY ZMYND8 YBX2 SKA3 NDC80 LINC00242 SLC35D4 CCNJL TBC1D5 KDM5D USP49 LOC256880 CYFIP1 PHYHIP GALT PJVK HNF1B MITF STX18 SIRT4 PRMT1 UBE2V2 TOP1 BRIX1
PDCD2L MBTPS1 FBXW7 HSPG2 TULP3 AMZ2P1 IL40 WDR4 COMMD1 PRADC1 KLHL42 LGALS3BP CC2D1A GRPEL1 CD274 CEBPZ SEC61A1 MZT2A TBC1D4 TRMU C5orf24 SLC35E2A EIF3E GFPT1 ALG5
VPS29 MEDAG GNA13 SDC1 STRIP2 FBXO21 CLSPN RAB42 RREB1 SPHK2 ARL1 GTF2F2 PHYKPL MTMR2 ERI2 HNRNPH3 MTCH2 PCSK6 EXOC3L4 ANKRD27 SLC15A4 SERGEF SAV1 MX2 DCK
N4BP2L2 SGMS1 TRIM45 YWHAH RUVBL1 ADRA2B CNBP CCAR1 TRAP1 PSMB1 NRARP SAXO6 ZCRB1 FUT4 ELP3 DUS1L ANKHD1-EIF4EBP3 SNORA26 TNFSF10 TWF2 ERC1 PBX3 MLNR MACROH2A1 POLR2K
C8orf82 SLC39A8 LAMTOR1 TEAD3 ABCB10 TRIM37 CPSF7 NAE1 MTIF3 IGFBP1 POLR1C WEE1 DNAAF19 MPND CDCA7L RAD18 PRDX2 E2F1 ENPP7 KPNA4 PTPN18 ZNF398 ABITRAM CENPV LHFPL2
IMMP2L RFPL2 COMMD3 PCBP2 TMEM198B IGF1R LINC00526 UBTD1 ZNF33A TMEM161A SCLT1 MSTO2P COCH KICS2 IQGAP2 ESS2 LOC100131691 RIN2 YWHAH-AS1 PITPNA CDH2 WRAP53 MRPL23 GALNT4 LRRC34
SUGP2 B3GAT3 U2AF1 HIF1A TICRR SRSF3 DIAPH2 TMEM33 RAPGEF5 IRAK1 MTREX RAD17 URB1 MIR4734 TMEM126B LOC100506585 ALLC PI4K2B ETS2 ZNRF2 MCF2L PPIA TEX14 MGRN1 HNRNPAB
MTMR12 VPS33A EIF3D NUP210 THPO FASTKD3 NID1 TYW3 MBTPS2 THEM4 ASAP1 CST5 FNDC1 CPSF6 MRPS30 SMG1 VWA8 TTC21B PDLIM1 ONECUT1 PAXBP1 CCDC43 CTPS2 FTCD NBPF1
FZD6 FNTA ZNF706 NADK2 MIR4716 TRMT10A RPS5 CELSR3 KANSL2 SLC38A4 APEH FBXO22 FHIT GATA4 RPP40 ZC3H7B REL RHOG NOP16 MICAL2 PLEKHO1 CABLES1 MRPL2 CSK SEC14L4
ZNF883 HOOK1 ALKBH3 MIR4449 S100A13 AIRIM CACUL1 APOO UBR7 ACOX1 TNPO2 RRAGA SYTL2 SNX8 MIR1181 LETMD1 CAND1 NECTIN3-AS1 MTFP1 ZNF780B LHX2 CARNMT1 MOCS3 LAS1L HULC
E2F3 FAM78B ZC3H8 EIF3L PCNA-AS1 MSL1 AKR1B1 STPG1 USP25 CCDC169-SOHLH2 TMEM165 RASAL2 LLPH MCM3AP COPS6 CCT4 MYORG EI24 TBC1D31 LANCL2 ACER2 NDUFV2 MIR3622A ST7 DHX36
MICU1 MIS18BP1 PINK1 PDCD6IP MRPL51 POLR1F FDFT1 OSBPL3 HNRNPD HSP90B1 AP3D1 MAPKBP1 SGSM2 RNPS1 KLF10 C1orf74 SPOCK2 USP36 UTP6 ZC3H10 TRIM4 STK39 SLC25A46 DIS3L2 NCOA4
TAB1 OPA1 CCDC88C KTN1 UCHL3 PROSER1 CNN3 MYCBP2 KHDRBS1 GNB1 NSUN4 ADK AGGF1 GPALPP1 IPO7 RIOK3 DORIP1 CNPPD1 ALYREF LINC00184 RMND1 MRM1 MRPL42 SMC3 CHERP
NGEF TJP1 ZC2HC1C SIM2 SLC25A19 SLC45A4 RIMOC1 MIR564 ZC3HAV1L YPEL5 KLF9 USP45 SLC29A3 PIGT CA14 CCNG2 BPIFB2 TMEM183A DNAAF11 ZNF843 TAOK2 VANGL1 TOR3A EXD1 POLH
ELP2 DNAJA2 NUB1 SLC27A2 JAG1 LZIC R3HDM1 MTCH1 GINS3 POLR1A DAG1 MIR4453 VRK1 NR1H2 PTOV1 LZTR1 PAWR LAMB1 KCNH1 TMEM9B MAP2K2 EIF5A MCM3AP-AS1 POLE3 FKBP3
RPL11 DCLRE1C DDX3Y DNAJC16 HLF NGLY1 NCR3LG1 KLHDC2 CAHM SNORA17A NIP7 RBM26 ARID2 ATP6V0E2 CD55 FBXO8 MIR4515 LIMS1 UBE2R2 MAP1S GAMT SEC11A PEX26 ADAT2 ZNF622
LOC100128361 TTC9C ZNF512 GLYCTK SETD7 GFM2 P2RX5 GOLT1B ALCAM CETN3 CSNK1E ALDH1B1 CDC42EP4 JAK3 TSLIG3B EGLN2 FZD4 MIR4784 RMC1 NFE2L3 B4GALNT3 CYB5D2 FMNL2 SHCBP1 STMP1
PTPN3 HECTD1 FCHO1 TRMT112 PRRG4 GON7 THAP9 ODF2 SARM1 SRCAP CCN2 ZNF638 RSF1 ECPAS PRELID2 FBXO45 DNAJC24 HPD PIP4K2A AMT F11 GLE1 RNF216P1 DIXDC1 MMACHC
NFKB2 MAP2K5 FH DAGLB SPTLC2 SLC26A1 GABARAPL1 SS18 STEAP1 PMPCA RBM15B SYNRG KARS1 CPLANE2 RAD50 SLC7A1 HSPBAP1 C11orf52 KMT5A ZNF460 STK17A TTLL12 ZNF853 TEX10 TIMM10B
LEPROTL1 CDKAL1 TAF15 HNRNPU PNMT MRPS21 TSLIG3A ANGEL2 ZNF821 EIF3J PIGZ SHPRH HES4 SNORD29 SKIC3 LAMTOR5 MAP1B HIGD2A ELK4 XRRA1 LRRC47 GP1BB PTGES3 CLCC1 IDH3G
MTPAP PCGF6 EIF2B4 SFR1 DLX2 CTR9 CDC16 PRELID3B C16orf86 ZFP91 SLC19A1 VSIG10L ENC1 TIMMDC1 SNORD49B TXN PDIA4 CCNL1 IRS1 WASF1 DNAJC25 FAM53C ETFA ATL1 CYP3A43
REST MAPK6 RHEBL1 SHB TRIM14 PLEKHJ1 SPRED2 RHBDD3 RSRC1 SPATA17 RAB37 PIGB C16orf96 GGACT RHOH FRMD3 PHF23 LONP1 EOLA1 SLX4IP GATD3 SCD UFD1 KMT2D SRSF11
RNPC3 PWP1 MITD1 RHOBTB3 ACACA TCEA2 NANS GABARAPL2 ROCK2 PRPF40B ITPKA LINC00313 SERPINA11 ADPRH SUGT1P3 SPRYD4 RPGRIP1L KRTAP5-7 UBE3C AHSA2P TFAP4 LTBP2 MRPS18C ZNF529 MRPL40
CZIB RFK MAF UBE2D4 KBTBD8 SRRM1 POP7 ZNF589 RWDD1 P2RY2 PSMC6 RPS12 LZTFL1 EHD1 WDSUB1 DRAP1 PCF11 CHRD ERI1 PNKP TAF2 GPT MIR3665 SQLE CLDN12
DDX31 DHX9 SANBR CATSPERZ MMAB EPB41L4A-AS1 ARID4A GFER LOC728613 EPHX2 DIDO1 RASL11A HSF2 CCT7 TGIF2 AKAP11 HTRA2 TXNDC12 USP16 GRK5 TRNP1 DEPDC1B POLG2 ZBTB10 REV3L
SNX13 DFFB PPP6R2 TAF5L PEX3 SLC30A1 POLA1 DACT3 NME1-NME2 ZNF420 CIP2A ZNF461 CAMK2G TMEM184C ASB7 TBC1D13 MAB21L4 EP400P1 PDS5B GTF2A1 ZMYM1 ANKRD13D ADAT1 CEBPD SNORA61
DUSP28 KIF11 ADIRF TSPAN13 CDK5RAP3 PPP4R3A PRIM1 QTRT2 GNG4 DEK SNORD42B COPRS SHQ1 ZNF280D DDX52 PDIA3 ALDH4A1 TMEM132A RPUSD4 SND1 CPNE3 MTAP YAP1 CCAR2 SLC38A2
GCN1 GTF3C3 NOP58 CCDC163 NAAA SSBP4 PARP9 RABL6 TXNDC17 LOC100507501 VKORC1L1 ETNPPL FHOD1 TSLIG2 MIMT1 NR6A1 ATP6V1H KNTC1 KDM3A MET ENTR1 WASF2 CNOT9 MOGAT3 HYPK
ARMC7 LAMA5 WIPI1 TYMS PPIL6 EVC2 MRPL22 GAN MLLT10 INCA1 PICSAR HBQ1 AHI1-DT AGAP3 ZBTB1 SSBP1 BEAN1 KIF15 SRSF2 ELP1 SNORD49A NUP85 LOC339807 ABT1 AKT2
LOC100507537 LCMT2 ZC3H12D PFAS PCCB ALDOA TMEM138 GDF15 RPS15A KLC4 GPR157 AFF1 FZD2 DFFA ASAH1 ZNF772 SLC25A10 UBE2E1 MTR ASPH HMGB1 ST6GALNAC3 PRMT3 WDR19 RBM48
GPR19 RPL37 SLC16A5 MED10 RIN3 CDK11A TCHP EGR1 NUP133 JARID2 ABCD1 CEP152 CEP68 CCDC138 AQR DYNLT4 SNORA7A NRBF2 KCNC3 PIK3R3 TKFC ZFAND6 EIF4EBP3 ZNF74 THUMPD2
MMS19 RGCC PHF14 ADSS2 SMO MACO1 UIMC1 RARS2 SIRAL1 PPP1R7 TAF11 TMEM70 XXYLT1 CRLF1 C19orf12 ACP4 MSL3 METAP1D NIPSNAP2 CLPB BTF3 RNF6 HELZ XPA THAP7-AS1
TMEM222 SPHK1 USP39 IMMP1L CLGN ZFAS1 TRPC4AP ECHDC1 PLOD1 DYNLT3 GSDME INO80B UGT2A3 OSGIN2 BLMH CCL16 PINX1 CTSC MIR4665 DDI2 NME6 SLC16A10 RHOF SNORD36B VAMP5
RBM25 GGH TSFM RPRD1B UBE4A ICE1 NUP98 ACTL8 PRMT6 AGO3 PLEKHA3 ADAMTS6 ZNF384 SP9 CKAP2L EIF4A2 BAX PHB2 ATG2B UBE2B MED12L SCMH1 LOC643339 THOC6 QTGAL
FIS1 MOGAT2 ASCC3 DNA2 H2BC14 MFAP1 CA5BP1 SLC7A5P2 NADK BMS1 DHCR7 PYROXD1 TRMT11 IRF2BP1 SRP14 RAB4A NLRP14 SCARNA16 FYB2 TYMSOS CEBPA BCL2L1 MAPRE2 PRR14L INPP5D
MIR3651 PYCR3 TMED1 SLC17A5 MIR3913-2 DPY19L4 RAN ZNF805 GADD45A SAC3D1 WTAP DOCK8-AS1 ST3GAL4 PPP2R3B MEX3C IPO13 RNASEH1 RRAGC SRC MAST2 SEC24A TFAM EFCAB11 YJU2 RNF128
ZNF428 RIPK4 FAM174C CCDC102B HSPBP1 MEST LURAP1L BEND3 FAM241A FAM53B EPB41L5 TFB2M C2CD3 TMPO PALM3 DGAT2 RPL5 GABPB1 NDUFB2 UTP11 SIGMAR1 NKRF RPS10-NUDT3 ZNF432 NSUN6
MEGF9 NUP88 UBQLN1 PARN NRBP1 ANKZF1 CYB561 TBC1D20 LOC100506085 SRP9 MRPL24 MCM7 CNOT4 NAPEPLD PRH1-PRR4 NPRL3 YPEL1 SUPT5H TAF6L HCST MLXIP ZNF140 FBXO43 PSAT1 NBEAL2
LONRF1 TRAM1 TAOK1 HINT2 HCRT NDUFC2-KCTD14 MYG1 S100A14 ISOC2 PIH1D2 POLQ MT1G PTGES2 ERH BRME1 CMTR2 TMED7 CCDC88A AKAP8 UVSSA MIR4655 SERPINB9 FANCB NFKBIZ FLII
BTG3 CCDC134 POLE4 CLCN2 FAM216A PBK CCDC177 RPS7 AXDND1 WDR93 STX8 DPH6 UBE2D3 DNAJC15 TBCC HACD3 GTPBP8 KCNAB2 H4C4 RELL1 SLC2A4RG RPIA NTMT1 MIR1306 RAMAC
ZSCAN25 ENO1 ARID1B HSF2BP ZNF815P ZMYND12 STARD9 AGPAT5 B4GALT2 NCK1 ACP6 CATSPER2P1 CNOT1 YIPF3 EFCAB14 PMPCB PHETA1 TMEM237 MAD2L1 MARCHF6 ARHGAP11A MIR92B E2F5 JADE3 SLC17A2
POLI MTHFS SPATS2L POLR3C DROSHA FLOT2 CMTM8 RP9P CCDC112 ZNF426 WSB1 CCDC83 ZNF324 CDIP1 CFL1 DSC2 PIK3IP1 LOC374443 EIF2B3 MTO1 NUP153 TTC23 BMPR1A MRPS33 ZBTB5
ATAD3A SULT1C2 PCBP1 ANKHD1 IDE UBN1 TENT5A CDCA5 MYO19 RAD51C DBP VGLL4 FAM110B VPS8 INTU CCDC122 MTFR2 HDAC4 CAST TELO2 EGFR SKP2 SUMF1 RPL36A-HNRNPH2 CACYBP
RPL18A M6PR LOC100289511 CHFR TRAPPC9 TSNAX-DISC1 HNRNPA3 CYB561A3 WDR62 PTP4A2 RAP2B FTSJ1 CENPU BBS5 MBP SGTA LINC00525 SAP25 PPARG DHX40 SNHG12 PLSCR1 DPH2 STK32C SNIP1
NEK1 ULK4 PRDM10-DT RIOK2 CENPBD1P HEXA ECSIT PLIN2 PGGHG UQCC2 DRC8 FBXO38 USPL1 USP11 FUS AAR2 MYCBP XYLB SNAPC1 WDR35 ISOC1 GSK3A AOPEP PAIP2 UGCG
ZNF444 LLGL2 PRPF4 AKR1C2 PDE7A ST3GAL5 PPP1R3C EME2 DEAF1 TFB1M NT5C3A RNF138 APPL1 CGGBP1 PLEKHB2 MTIF2 OTUB2 LACTB2 INTS12 CKLF ALKBH8 FGF21 TUBGCP6 PTGR2 PNMA1
NR2F1 CYCS TM4SF1 PSMA3 ZNF263 SUPT3H RAI14 MOB1B ZNF562 ZNF202 UQCRC2 KLHL36 ZC3H11A LOC100132356 CENATAC PCBD2 CTBS ZFP69 DEGS1 IER3IP1 MIR4488 H3C3 PLEKHA1 H2AC12 KCTD3
C4orf36 DYNC2I1 LPP SLC11A2 LINC01011 TIMM17B CIAO2A ARHGAP1 SP4 LRTOMT MYO1B MTUS1 RPRD1A UBA6 CADM4 SP100 BPIFB1 LOC554206 TSPEAR-AS2 INO80 NALF2 UBA2 DNAJC3 SAP30 HARS2
LMNB1 CTSL KLF3 TSSK6 MADD ATOH7 CBARP LRP8 TTLL4 TXLNG CMPK1 DCUN1D5 GART NPM3 LDAH LINC00652 IFT81 PFKL FAM117B CHPT1 NUP93 EPDR1 HAUS1 PEDS1 UBE2F
BLOC1S3 RILPL1 RACGAP1 REEP4 LPIN1 FAS-AS1 WDPCP PICALM GNPTG FGFR2 PGAP2 TLE1 UXS1 MIR3193 PIP5K1A STAR UQCRH POLR1D TMEM97 RMDN1 DBF4 GNG5 EIF6 OSBPL8 DSCC1
GLS BBLN ODAD3 RPL17-C18orf32 SNAI1 SDK1 SNORD93 MARS1 SNX7 PXK MIR3936HG PIPOX KLHL24 BRWD1-AS1 LYRM4 NETO2 PRORP CLN5 EBP PTPN2 LRRC27 TRIP13 IFT70A LINC00239 SERPINB6
IMMT NR4A2 PABPC1 TIMM44 NME2 GDF1 ATXN2L TTF1 WDR55 GPR135 MND1 DDX24 RMI1 PUM3 ALG13 BUB1B NUDT3 C15orf61 UMPS TAPBPL NOP14 IARS1 KREMEN1 TIMM17A PFN4
UQCC1 PSMC3 CDIN1 ESCO1 NHERF2 CCDC121 MIR4309 GSR BRD1 VPS11 FNTB NABP2 STK3 ABRAXAS1 PPM1H NSUN3 ZNF41 RANGAP1 FLAD1 RASGRF2 PAN3-AS1 MIR30C1 POLD2 PIP4P1 ARRB1
SPG11 HLCS METTL2A LOC100130691 MOB3A STARD13 STX4 FLJ37201 ZBTB24 CYP2U1 DGCR8 NFE2L2 MGST1 RAB7A ARPIN-AP3S2 ODAD4 ZNF775 TWNK MTRR MEX3A TMCO4 LRRC20 ITPRIPL2 FNDC4 DYNLL1
SUV39H2 FABP5 CCND1 ZC3H6 TIMELESS SNHG4 ACY3 CPNE1 C3orf38 REEP3 ZFR SDHAF3 TPX2 DUT EIF3H ZNF556 USP24 SENP3 MIR1915HG BICC1 NFKB1 SLC43A1 ARRDC1 KIF26B PTDSS1
KCTD20 DTYMK RNASEH2A GATC LIN52 SFXN2 SUN2 KAT2B VASP COA6 USP7 NEK5 ANAPC13 TBX10 TMEM200C PAXX BARHL1 MBNL1 TMX3 LOC100507634 CASP6 RNF146 MIR145 AS3MT H3C7
DHODH DNAJA3 DCTN5 DTD1 MRPL30 HOMER1 KDELR3 NDUFA1 TAF7 TRIB1 GPS2 NEURL2 LOC81691 TPGS2 SNHG6 NARS1 RESF1 LOC100288911 RPL39 NELFA ZNF69 TMEM51 SH2B2 MNS1 MCRIP2
N4BP2L1 STPG2 ZNF781 GLS2 SPATA18 COMMD8 EARS2 SNRNP25 MLXIPL TBC1D9 IL17RC MIR4519 LYZ CASP2 SRXN1 CCDC137 HPRT1 SNORA55 E2F8 TMEM183BP NKD2 SLTM ZNF696 CSTF2T DRAM2
SMS CHAMP1 SACK1D EIF3A SCAF4 CDKN2AIP LOC100507462 SACK1G R3HCC1 TCEA3 SEPHS2 ID3 WBP2 FAM161B NSUN2 SGF29 NKAP SEH1L ORMDL1 JPT2 TBC1D17 ZMYM4 EDEM3 TMEM250 FBXL5
SLC25A16 RNF40 ADCY9 CCT2 HMBS SMAP2 SELENOP ZNF549 FBXO17 MRAS POLR2H TNFRSF10A SINHCAF CRYBG1 ZNF32 MAP3K7 HLTF PYCR2 IL17D ARMC9 DDX54 ZNF343 GPATCH11 LIN7B GPD1L
GPR39 ACTR3C WWOX LARP4 CRKL SH3BGR SIRT3 CHCHD6 SRSF6 HNRNPDL MAD2L1BP INTS7 SETMAR SNORD105 PARP16 PPP1R37 RPL19 GFI1 AFG3L1P FAM184B MMP24 UFC1 LOH12CR2 CCDC117 TRAPPC11
ANKEF1 BCL6 ERCC1 SASH1 ELOA KMT5B PMAIP1 ATP5F1A IL22RA1 NOCT APLF FAM47E-STBD1 ZNF704 CIDECP1 CDC42BPA SERPINE1 ZNF770 DHCR24 DIPK2A IK GRPEL2 TARBP2 PTPRU MAFG RPS3A
ERCC6L2 MIR7-3 TIGAR CDC40 KBTBD3 NIFK LRRC61 ATG14 MIR3175 SLC25A21 EPB41L4B SIX4 SEC63 AKT1S1 JKAMP XRCC5 NECTIN3 HELB RGS10 DPM1 NUP58 HELQ AK3 MTHFD1L LOC100507373
MIR4738 NME1 ALDH1L1 GSTM3 TPCN1 PARK7 FUCA2 MGAT2 PRLR PIP4K2C PUM1 SLC1A4 MORF4L2 NR1D2 F2 SLC39A5 KANSL1L LOC100133315 LOC100499484 CD58 DNAI7 SQSTM1 RPL21P28 DISP1 ZC3H12C
WDR27 TRMT2B TUT1 RPS14 ZNF684 DERL2 NOL7 BNIP1 MIR132 MIR3912 BLOC1S5-TXNDC5 SNORA3A DTL ACSF3 TOP6BL FAAH RALGDS PRICKLE3 FBXO32 S100P WIZ LARP1B FOXA1 SMIM11 SLC27A1
MIR4522 LCA5 USP42 HDDC3 LRRC59 CHP1 SRF SNORA84 PYCR1 UBALD2 ANXA2R ZRANB2 PDAP1 FBXL4 EIF3B SSB RCAN1 TIMM50 LYPLA1 STXBP2 MIR3649 NEK9 PDCD7 NAA50 PTGR3
STBD1 YBX3 QRICH1 SELENOS CDKN2C TAF13 APOA5 ZNF564 CBX3 NANOS1 CCDC77 NUP62 SLC25A14 PARPBP RPS27 SNTB1 RCN1 MRPL44 PDF TONSL MFSD2A PHIP SNHG32 ATPSCKMT OXSR1
CLYBL ZNF850 HYAL2 ESR2 ITIH3 DNAH7 PRXL2A ARFGEF3 MED28 KCNH4 LOC643770 PGD LONP2 SNORD37 NME4 PLXND1 CANX LTAP1 NAP1L4 COX7A2 SMAD2 MKKS ITGA6 LOC728743 RUNDC3B
PAH RPS6KA5 CHKB GPR150 BST2 PPP5C ZNF778 TMEM109 UBE2Q2 OTUD6B ARMCX5 ZNF8 KCNG3 BNIP3L ZNF766 LOC100129361 H2BC13 DGLUCY B3GNT3 SNORD50B SLC5A2 HAVCR1 ATAD3B RAB29 PPARGC1B
FLVCR1 DDB1 AFG3L2 PUS1 CDHR2 MAP3K14 EPB41L2 LOC286059 WDR43 SLC49A4 RPL21 ZNF510 C2CD4A ADAM15 STAG1 ALOXE3 DPAGT1 RPL10A ZFP82 GPAA1 RAPGEF6 CTHRC1 RPGR RPL15 DUSP14
CPSF1 KRABD4 CERS1 VPS26C FKBP14 ABCF3 PROC CDIPT QNG1 PARP4 CFLAR NOS1AP VLDLR UBXN1 C4orf33 RNF34 RAB8A MAP2K1 TRIM33 MIPEP AFG2A GPCPD1 PUS10 TMEM87B CRIPT
ZIC2 SUSD6 COPS7A KBTBD2 JUND GUSBP5 NIPA1 NDUFA9 NUF2 RPS29 DSTN ZNF571 KITLG TMEM39A BLOC1S5 ZCCHC3 MINK1 EEF1D C17orf75 REX1BD TUBA1C FZD8 ARL2BP HES1 PIGM
PIAS2 ARIH2OS MAGI2 TMEM263 PCOLCE2 NHLRC1 HNRNPL PIH1D1 FZD9 RNASEK NKIRAS1 DZIP1 RIOK1 LPCAT1 GNAI1 SRRT MAP3K10 FAM81A KLHL22 HSPA14 MRPL20 SNHG20 NUDT6 POC5 ARHGEF26
KDM5A PITHD1 SMAD7 ZBTB6 PER2 IL13 WDR87 RTKN2 THRAP3 MKRN1 LIPG SNX14 SNRPG FOXK1 EDA2R BIVM AP1S2 MIR3134 PPP1R3E LOC729970 CCDC85B SEC16A TFRC DUSP1 RNFT2
CD248 LRRFIP1 ATP1B1 ZFAND4 NPNT UPF3B FBXL20 NMI NDUFS5 SUSD1 YPEL2 ATF4 LMBRD2 SPAG7 BTN1A1 DHX15 CEBPG TNFSF4 SLC35F1 ISY1 TMCO6 CCNG1 YDJC COG3 RPF2
EPRS1 RMND5B DERA MTX3 ARMC6 RMRP ACOX2 FOXC1 CDR2 RANBP9 NASP PPP4R3B TAF4B CNIH1 PEX1 ADAR TRMT44 ARPC5L MRPS27 DMAC1 TRIM8 MIR199B CARINH LOC100506368 EIF5B
ZNF214 TCP1 KYAT3 IQCN NUP50 LOC100499489 CEP83 PSMD4 PARS2 MCM8 MIR4754 HDLBP ELOVL3 TSGA10 SENP7 XRN2 UBE2G2 SREBF1 ZNF544 RBM15 ORC5 GOLGA4 ACAA2 CCDC14 VEZT
TBK1 CASC3 KIFC3 CTTN METTL26 ZNF142 GDPGP1 GHDC FBXO36 NRIP3 HTATSF1 RCHY1 PCNX3 HOXC9 HEY2 CKAP5 FMC1 MIR148A ARHGEF3 IL34 TFG PAAF1 HIBADH RCBTB1 FRG1BP
MIR659 TSC2 NDUFB6 TRDMT1 ILF2 TRMT1 MRM3 C1orf56 DNAJC8 SOWAHD SNORD68 BCAP31 RNF13 ANXA6 SMARCA4 RGS5 CENPL HERC3 HSBP1L1 MAT1A AVEN ZBTB47 FBXO4 MVK NAA10
MED18 DEPDC7 RBFOX2 RHBDD2 DCPS LOC100422737 BYSL NR2C2AP VPS50 B4GALNT1 RPS26 GTF3A PTPN4 MNT CENPM GBE1 ENDOG USP4 CHDH TMX2 GNPDA1 NOB1 PLEKHA8P1 ETFRF1 TJP2
ABCA1 MIR1282 AFF4 ABLIM3 AMDHD2 NHLRC2 LOC100270804 THADA RAB11FIP3 CFAP57 ZNF34 ZC3H15 HS3ST3B1 IER5L IL17RB POLR3K CSTF3 SMC5 RMI2 CCDC126 PLEKHA8 ADNP ORM2 H6PD PTEN
SLC18B1 FOXRED2 CACNB3 PRDM10 RORC TM9SF3 HPS6 MTX2 P2RX5-TAX1BP3 EEF1E1-BLOC1S5 CYRIB CXorf58 AURKB DOT1L ZNF3 DNAJB14 SLC16A6 GSTA4 LSR ACSL1 BNIP3 SIKE1 FANCC TRAPPC13 DTX4
NR4A3 TMEM245 MGAT4B PLEKHF2 WRNIP1 YRDC ATXN10 TXNDC16 USP2 TAS1R1 EFNA1 DLST DUSP9 ETF1 MIA2 CADM2 METRN PLSCR3 UBP1 ANTXR2 CNOT10 AFG1L RAB3GAP2 CLPP ARSB

Gene set: MAX_HepG2_hg19_2
